# CRIM1

Organism: Homo sapiens
Source: Harmonizome dataset Pathway Commons Protein-Protein Interactions
Set type: interacting protein
Association: protein-protein associations from low-throughput or high-throughput protein-protein interaction data
Measurement: association by data aggregation

cysteine rich transmembrane BMP regulator 1 (chordin-like). This gene encodes a transmembrane protein containing six cysteine-rich repeat domains and an insulin-like growth factor-binding domain. The encoded protein may play a role in tissue development though interactions with members of the transforming growth factor beta family, such as bone morphogenetic proteins. [provided by RefSeq, Nov 2010] (NCBI Entrez Gene Database, 51232)

Genes (3):
- UBC (ubiquitin C)
- CACNA1A (calcium voltage-gated channel subunit alpha1 A)
- ATXN7 (ataxin 7)

Link: http://www.ncbi.nlm.nih.gov/gene/51232
